Gene list: SIRT6 K562 hg19
Species: Homo sapiens
Database: Enrichr library ENCODE TF ChIP-seq 2015
Set type: target genes near binding peaks of a transcription factor in ChIP experiments
Resource: http://genome.ucsc.edu/ENCODE/downloads.html

Genes (1999):
AAAS, AAGAB, AARSD1, ABCB10, ABCC4, ABHD13, ABHD14A, ABHD14A-ACY1, ABHD14B, ABHD5, ABT1, ABTB1, ACACA, ACAD10, ACAD11, ACADS, ACADSB, ACAT1, ACAT2, ACBD3, ACIN1, ACLY, ACO2, ACOT7, ACOT8,
ACOX1, ACTR5, ADAM1A, ADCY10, ADK, ADM, ADPGK, ADSL, AGBL2, AGBL3, AGGF1, AGL, AGO3, AGPS, AHI1, AHI1-DT, AHSA1, AIFM1, AKAP1, AKAP9, AKIRIN1, AKR1A1, AKR7A2, ALDOA, ALG13,
ALG5, ALG9, ALKBH4, ALKBH6, ALKBH7, ALMS1, AMN1, AMPD2, AMZ2, AMZ2P1, ANAPC1, ANAPC13, ANAPC15, ANAPC16, ANG, ANKRD13A, ANKRD13C, ANKRD13C-DT, ANKRD30BL, ANKS1A, ANP32E, ANXA2R, ANXA4, AP1AR, AP1M1,
AP3B1, AP3M1, APEX2, API5, APLNR, APLP2, APOM, APRG1, ARF6, ARFGEF2, ARHGAP5, ARHGEF11, ARL14EP, ARL2, ARL2-SNX15, ARL6IP6, ARL8B, ARMC10, ARMC5, ARMC6, ARMH1, ARPC1A, ARPC3, ARPC5, ARPP19,
ASF1A, ATAD2, ATAD5, ATF7, ATF7IP2, ATG13, ATG4C, ATG5, ATG7, ATL3, ATN1, ATOSA, ATP13A1, ATP23, ATP5IF1, ATP5MF, ATP5MF-PTCD1, ATP6V0E2, ATP6V1D, ATP6V1F, AURKAIP1, AZI2, B3GALNT2, BACC1, BAG2,
BAG4, BAGE, BAGE2, BAGE3, BAGE4, BAGE5, BATF2, BBS1, BBS10, BBS4, BCAS2, BCAS3, BCL2L13, BCL6, BCLAF1, BCRP2, BDNF-AS, BEND6, BET1, BICDL3P, BIN3-IT1, BIRC5, BKGD, BLM, BLOC1S6,
BMPR1A, BRAP, BRCA1, BRD8, BRIP1, BRIX1, BRMS1, BSCL2, BSDC1, BST2, BTBD1, BTBD9, BTD, BTF3, BTG3, BUB1B, C11ORF48, C11orf58, C12orf43, C15orf40, C15orf61, C16orf46, C18ORF21, C18orf32, C19orf53,
C1GALT1C1, C1orf216, C1orf53, C1RL, C21orf58, C21orf91, C22orf39, C2orf42, C2orf68, C5orf15, C5orf34, C6orf52, C7orf25, C8orf76, C9orf50, CA5B, CA5BP1, CAGE1, CAHM, CALM1, CALR, CAND1, CANT1, CAPNS1, CASS4,
CATSPER2P1, CATSPERD, CAVIN1, CAVIN2, CBLL1, CBR1, CBS, CBX3P2, CC2D1B, CCDC107, CCDC121, CCDC138, CCDC157, CCDC171, CCDC18, CCDC180, CCDC25, CCDC28A, CCDC32, CCDC34, CCDC43, CCDC59, CCDC62, CCDC90B, CCL27,
CCNB2, CCNC, CCNE2, CCNK, CCNL1, CCT3, CCT4, CCT6A, CCT6B, CCT8, CD164, CDC123, CDC23, CDC26, CDC27, CDC40, CDC6, CDC7, CDC73, CDCA7, CDIN1, CDK10, CDK11A, CDK11B, CDK5,
CDK5R1, CDK5RAP2, CDK5RAP3, CDKAL1, CDKL3, CDKN2AIP, CDON, CDS2, CEBPZ, CENPH, CENPK, CENPL, CENPP, CENPQ, CENPU, CEP170, CEP192, CEP20, CEP290, CEP350, CEP76, CEP83, CEP85, CERS5, CETN1,
CFAP210, CFAP298, CFAP410, CFAP68, CFDP1, CGGBP1, CHAC2, CHCHD3, CHD8, CHEK2, CHMP3, CHMP4C, CHRM4, CHRNA5, CHSY1, CHTOP, CIDECP1, CIPC, CLASP1, CLASP2, CLHC1, CLIC3, CLIC4, CLK2, CLK4,
CLNS1A, CLOCK, CLPB, CMAS, CMPK2, CMTR1, CMTR2, CNIH1, CNOT1, CNOT10, CNOT2, CNOT4, CNOT9, CNPY2, CNPY3, CNST, COA1, COA5, COG6, COL6A1, COMMD1, COMMD10, COMMD2, COMMD4, COMMD6,
COMMD8, COPB1, COPS4, COPS5, COPS7B, COQ10A, COQ4, COQ8B, COX8A, CPAP, CPED1, CPNE1, CPT1C, CRBN, CREBZF, CRK, CRKL, CRPPA, CS, CSE1L, CSF1, CSNK1G1, CSPP1, CSRP2, CSTF2,
CSTF3, CTDSP1, CTDSPL2, CTF1, CTH, CTNNAL1, CTNNB1, CTSK, CTSL, CTU1, CUL9, CWC27, CXCL3, CXCR6, CYB561A3, CYB5B, CYB5R4, CYBA, CYBRD1, CYP51A1, CZIB, DALRD3, DAP3, DARS2, DBF4B,
DBT, DCAF13, DCAF6, DCAF8, DCDC1, DCLRE1C, DCP1A, DCTN5, DDX19B, DDX23, DDX3X, DDX46, DDX54, DECR1, DENR, DEPDC1B, DGAT2, DHPS, DHRS11, DHRS12, DHRS4, DHX29, DHX40, DHX57, DIMT1,
DLEU1, DMAC2, DMAC2L, DMAP1, DNAAF5, DNAH10, DNAH14, DNAJA1, DNAJB9, DNAJC16, DNAJC24, DNAJC28, DNAJC8, DNASE2, DND1, DNM1, DNM3, DNTTIP1, DOC2GP, DOCK11, DOHH, DOK3, DOLPP1, DONSON, DPH3,
DPH5, DPM1, DPP9, DPY19L4, DR1, DRC4, DRC5, DRC8, DSG2, DSTYK, DTL, DTWD1, DTYMK, DUS2, DUSP10, DUSP11, DUSP12, DVL2, DYNC1LI1, DYNC2I1, DYNC2I2, DYNLT2B, E4F1, EBPL, ECI1,
EDC3, EDEM3, EED, EEF1AKMT1, EEF1AKMT3, EEIG2, EFCAB12, EFCAB13, EFCAB7, EFHC1, EFL1, EFNA1, EID1, EIF2B1, EIF2B3, EIF2D, EIF2S3, EIF3A, EIF3H, EIF4A3, EIF4E2, EIF5B, EIF6, EIPR1, ELAVL3,
ELL3, ELOC, ELOF1, ELP4, ELP6, EMC3, EMC4, EMC9, EMD, EMG1, ENTREP3, EOGT, EOLA1, EOLA2, EP400P1, EPC1, EPS15, ERAP1, ERCC1, ERCC6L2, ERCC6L2-AS1, ERLIN1, ESCO1, ESD, ESS2,
ETFA, ETV2, EXOC8, EXOSC10, EXOSC3, EXOSC6, EXOSC7, F11R, F2R, FAM114A2, FAM161B, FAM168B, FAM217B, FAM227B, FAM229B, FAM76B, FAN1, FANCA, FANCC, FANCD2, FANCE, FANCI, FARS2, FASTK, FASTKD5,
FBF1, FBXL12, FBXL13, FBXL17, FBXO11, FBXO22, FBXO28, FBXO33, FBXW2, FBXW4, FBXW5, FDX2, FDXACB1, FGF5, FKBP15, FKBP3, FKTN, FLJ30679, FLJ36000, FLJ40852, FLOT2, FLYWCH2, FMC1, FNIP1, FNTB,
FOXO3, FOXP4, FRG1, FRG1BP, FRYL, FTSJ1, FUBP1, FUZ, FXR1, FXYD5, FYRD1, FZD1, FZD4, G2E3, G3BP1, GABPA, GABPB1, GABPB2, GAK, GANAB, GANC, GART, GATAD2A, GBA1, GBA1LP,
GCC1, GCKR, GCLC, GDI2, GDPD3, GEN1, GET1, GET4, GFI1B, GFM2, GFOD2, GGA1, GGA2, GGCT, GHITM, GIN1, GIT2, GLMN, GLYR1, GNG3, GNL3L, GOLGA1, GORASP1, GOT1, GP6,
GPAA1, GPATCH11, GPATCH3, GPATCH4, GPC6, GPD1L, GPN1, GPN3, GPR107, GPR151, GRPEL2, GRSF1, GSS, GSTCD, GSTO2, GTF2F1, GTF2H1, GTF2H3, GTF2H5, GTF2I, GTPBP10, GUCA1B, GUCD1, GUF1, GYPC,
GZMM, H2AC11, H2AC12, H2AC15, H2AC17, H2AC20, H2AC4, H2AC8, H2AZ1, H2BC11, H2BC12, H2BC15, H2BC21, H2BC8, H3C10, H3C2, H4C1, HACL1, HARS1, HARS2, HAUS2, HAUS3, HAX1, HBBP1, HCG25,
HDAC1, HDAC2, HDHD2, HDLBP, HEATR1, HEATR5B, HEMK2, HERC1, HEXA, HEXA-AS1, HEXIM2, HIGD2B, HIPK1, HIPK3, HLCS, HLTF, HMBOX1, HMCES, HMGCR, HMGN2, HMGXB3, HMMR, HNRNPH3, HNRNPUL1, HOMER1,
HP1BP3, HPS5, HSCB, HSD17B10, HSD17B11, HSDL2, HSPA1L, HSPA4, HTATSF1, HYKK, ICAM1, ICAM4, ICE1, ID2, IDE, IDNK, IFNAR1, IFT25, IFT52, IFT56, IFT70A, IK, IKZF1, IKZF5, IL17RA,
IL23A, IL4I1, IMMP1L, IMPA1, IMPACT, INAFM1, INCENP, ING3, INO80, INSIG2, INTS12, INTS2, INTS3, INTS6, INTS7, INTS8, INTS9, IPMK, IPO11, IPO4, IQCH, IRF2BPL, ISCU, ISOC2, ITFG1,
ITGAV, ITGB1, ITGB1BP2, ITGB3BP, ITPA, ITPR1, ITSN1, ITSN2, IZUMO4, JAK2, JMJD1C, JMJD4, JMJD7, JMJD7-PLA2G4B, JPX, KANSL3, KAT5, KAT6B, KBTBD2, KBTBD4, KBTBD6, KCNG4, KCNQ1OT1, KCNQ5, KCTD20,
KCTD21, KCTD3, KCTD5, KDELR1, KDM2B, KDM4A, KDM4C, KDM5B, KDM7A, KEAP1, KIAA0753, KIAA1586, KIAA1614, KICS2, KIDINS220, KIF11, KIF18A, KIF18B, KIF20A, KIF22, KIF23, KIF2C, KIF9-AS1, KIFAP3, KLHL12,
KLHL20, KLHL22, KLHL27, KLHL28, KLHL8, KNL1, KNOP1, KNSTRN, KNTC1, KPNA2, KPNA6, KRR1, KRT8, KRTCAP3, L2HGDH, L3MBTL2, LACTB2, LAGE3, LAMP1, LAMTOR1, LAMTOR4, LEKR1, LEMD3, LENEP, LEO1,
LETMD1, LIG3, LIG4, LIMA1, LIN7C, LINC00467, LINC00526, LINC01446, LINC01465, LIPT2, LLPH, LMAN2, LMAN2L, LNPK, LOC100128640, LOC100128881, LOC100129387, LOC100129518, LOC100130581, LOC100130691, LOC100131060, LOC100131564, LOC100131655, LOC100132356, LOC100132774,
LOC100133957, LOC100134229, LOC100134713, LOC100268168, LOC100270746, LOC100272228, LOC100288842, LOC100289361, LOC100302650, LOC100499177, LOC100499484, LOC100505687, LOC100505715, LOC100505738, LOC100505876, LOC100506233, LOC100506368, LOC100506548, LOC100506714, LOC100507086, LOC100507173, LOC100507240, LOC100507462, LOC100507588, LOC100507589,
LOC144486, LOC145783, LOC147727, LOC150185, LOC153684, LOC254128, LOC283104, LOC284751, LOC284801, LOC286190, LOC338739, LOC339290, LOC340544, LOC387647, LOC400027, LOC400891, LOC401980, LOC646626, LOC652276, LOC728558, LOC729013, LOC729156, LOC729506, LOC729678, LOC93622,
LONP1, LPIN2, LRBA, LRCH3, LRCH4, LRG1, LRGUK, LRIF1, LRIG2, LRPPRC, LRR1, LRRC47, LRRC57, LRRC73, LRWD1, LSG1, LSM1, LSM10, LTBR, LTK, LTN1, LTV1, LYL1, LYN, MAGEF1,
MAN2C1, MANBA, MAP1LC3B2, MAP2K1, MAP2K5, MAP3K7, MAP4K2, MAPK1IP1L, MAPK6, MAPT, MARCHF3, MARK3, MASTL, MBTD1, MBTPS2, MCCC1, MCCC2, MCCD1, MCM3, MCM3AP, MCTS2, MCU, MCUR1, MDM4, MDP1,
MEAK7, MECR, MED18, MED23, MED7, MEF2A, MEGF8, MEIS2, MESP1, METAP1, METTL15, METTL18, METTL25, METTL2B, METTL4, METTL8, MFAP3, MFN1, MFSD8, MGST2, MIF, MIF-AS1, MIR126, MIR144, MIR148A,
MIR1539, MIR1915, MIR23A, MIR27A, MIR3124, MIR3143, MIR3153, MIR3175, MIR3184, MIR3187, MIR3189, MIR33A, MIR3651, MIR3655, MIR3676, MIR423, MIR4515, MIR4519, MIR4521, MIR4651, MIR4656, MIR4727, MIR4728, MIR4732, MIR4746,
MIR4754, MIR4769, MIR4781, MIR4800, MIR612, MIR648, MIR760, MIR933, MIRLET7A3, MIRLET7D, MISO1, MITD1, MLLT10P1, MLYCD, MMP14, MMP15, MMUT, MOB3C, MOCS3, MPC2, MPDU1, MPLKIP, MPPE1, MRI1, MRM1,
MRPL11, MRPL13, MRPL15, MRPL20, MRPL30, MRPL32, MRPL39, MRPL40, MRPL42, MRPL52, MRPL53, MRPL54, MRPL9, MRPS16, MRPS26, MRPS27, MRPS31, MRPS35, MRTFB, MSH4, MSL2, MT2A, MTBP, MTERF1, MTERF3,
MTF1, MTF2, MTG2, MTHFD2, MTHFS, MTHFSD, MTIF2, MTIF3, MTMR2, MTMR4, MTMR9, MTOR, MTREX, MTTP, MTX1, MUL1, MUTYH, MYCBP, MYH7B, MYL4, MYLK-AS1, MYNN, MYO19, MZF1, N4BP1,
N4BP2L2, N4BP3, NAA38, NAA50, NABP2, NAGPA, NAIF1, NAPG, NAXD, NBAS, NBN, NBR2, NCK1, NCKIPSD, NCOA7, NCR3LG1, NDC1, NDC80, NDUFA2, NDUFA3, NDUFA8, NDUFAB1, NDUFAF1, NDUFAF4, NDUFAF7,
NDUFB5, NDUFB7, NDUFB8, NDUFB9, NDUFS3, NDUFS5, NECAP2, NEIL1, NEK1, NEK3, NEMP1, NEMP2, NEU1, NEU3, NFX1, NFYC, NGLY1, NIBAN3, NIF3L1, NIPA1, NIPSNAP3B, NKAPD1, NMD3, NME1, NME1-NME2,
NME2, NMI, NMNAT1, NMNAT3, NOAZFP, NOCT, NOL10, NOL11, NOL8, NOLC1, NOM1, NOP10, NOP14-AS1, NOP53, NOPCHAP1, NOSIP, NPLOC4, NPTN, NR2C1, NRBF2, NSA2, NSL1, NSMCE3, NTAN1, NTPCR,
NUBP1, NUCB2, NUDCD1, NUDCD3, NUDT17, NUDT5, NUDT9, NUF2, NUP133, NUP43, NUP50, NUP54, NUP62, NUS1, NVL, NXF1, OCIAD1, OFD1, OGA, OGDHL, OGFR, OGG1, OIP5, OPA1, ORC2,
ORC3, OSBPL3, OSBPL6, OSGIN1, OXSM, P2RX6, PABPC1L, PABPN1, PACRGL, PAFAH2, PAIP2, PAK1IP1, PALB2, PAN2, PAPSS1, PAQR8, PARK7, PARL, PARP3, PCBP1, PCBP1-AS1, PCK2, PCNA-AS1, PCNT, PCYT1A,
PDCD6, PDCD6IP, PDE4A, PDF, PDIA3, PDRG1, PDSS2, PDXDC1, PEX16, PEX26, PEX39, PEX7, PFDN4, PGBD2, PGPEP1, PHACTR4, PHAX, PHB2, PHIP, PHKB, PHOSPHO2, PHOSPHO2-KLHL23, PI4KA, PIF1, PIGO,
PIGT, PIGV, PIGW, PIH1D2, PIK3C3, PIK3R1, PIK3R3, PIN1, PIP4K2B, PKD2L2, PKIB, PLA2G6, PLK4, PLOD3, PLPBP, PMF1, PMF1-BGLAP, PMM2, PMS2P4, PMVK, PNMT, PNN, PNRC2, POC5, POLA2,
POLB, POLE4, POLG, POLR1A, POLR1G, POLR1H, POLR2B, POLR2K, POLR3A, POMK, POP4, POR, POU2F1, POU6F1, PPIE, PPIG, PPIH, PPIL1, PPP1R13L, PPP1R37, PPP1R7, PPP2CA, PPP2R1B, PPP4C, PPP4R3B,
PPP5C, PPP6C, PPT1, PRDM10-DT, PRDX2, PRELID2, PRKAR1A, PRMT1, PRMT2, PRMT7, PRMT9, PRPF4, PRPF40A, PRPS2, PRR14L, PRRC1, PRRC2C, PRTFDC1, PSEN1, PSMA2, PSMA4, PSMB2, PSMC2, PSMD14, PSMD3,
PSMD9, PSME3, PSMG1, PSPH, PTCD2, PTCD3, PTDSS1, PTGR2, PTPA, PTPDC1, PTPN18, PTS, PUS3, PUS7, PWP1, PXT1, PYGO2, PYM1, PYROXD2, QPCTL, R3HCC1L, RAB11A, RAB11B, RAB11FIP1, RAB1A,
RAB1B, RAB33B, RAB3GAP2, RAB4B, RAB4B-EGLN2, RAB5IF, RAB6A, RABGAP1, RABGGTA, RABGGTB, RABIF, RACK1, RAD1, RAD18, RAD51AP1, RAD9A, RAF1, RALBP1, RALGAPB, RAMAC, RANBP10, RARA, RARS2, RASSF3, RB1,
RBBP5, RBM12, RBM22, RBM23, RBM27, RBM34, RBM39, RBM4, RBPJL, RBSN, RC3H2, RCAN1, RCCD1, RCHY1, REEP3, RETREG3, REX1BD, RFC4, RFT1, RFXANK, RGL2, RGS5, RHOT1, RIC1, RILP,
RIMOC1, RIN1, RINT1, RIOK1, RITA1, RLF, RMRP, RNASE1, RNASE4, RNASEH1, RNASEH1-DT, RNF11, RNF121, RNF130, RNF138, RNF41, RNF8, RNU12, ROCK1P1, ROGDI, ROPN1L, RPAP1, RPAP2, RPL22L1, RPL26L1,
RPL30, RPL36A, RPL36A-HNRNPH2, RPL37, RPL39, RPL39L, RPL7L1, RPL9, RPP40, RPRD1B, RPRD2, RPS15, RPS16, RPS20, RPS24, RPS25, RPS26, RPS27L, RPS29, RPS5, RPS6, RPS6KC1, RRAGA, RRP1, RRP15,
RSAD1, RSBN1, RSL1D1, RSPH3, RSPH9, RSRP1, RTCA, RTEL1, RTEL1-TNFRSF6B, RTN4R, RTRAF, RUBCN, RUFY1, RUNDC1, RUSC1-AS1, RUVBL1, RWDD1, S100A13, S100Z, SACK1D, SAP18, SAP30, SAR1B, SART1, SCAI,
SCAMP3, SCAP, SCARF2, SCARNA13, SCFD1, SCO2, SCYL3, SDAD1, SDF2, SDHAF4, SDHC, SDHD, SEC13, SEC31A, SECISBP2L, SELENOW, SEM1, SEPTIN2, SERINC1, SERPIND1, SESN1, SETD1A, SETD2, SETD4, SF1,
SF3A1, SF3A3, SF3B5, SFSWAP, SFXN5, SGO1, SGSM3, SGTA, SH2B1, SH2D4B, SIPA1, SIRT4, SLAIN2, SLC10A7, SLC11A2, SLC12A2, SLC12A6, SLC15A4, SLC25A11, SLC25A13, SLC25A36, SLC25A45, SLC25A5-AS1, SLC25A51, SLC27A3,
SLC27A5, SLC30A10, SLC30A6, SLC30A7, SLC31A1, SLC33A1, SLC35A5, SLC35B2, SLC35E3, SLC39A11, SLC39A9, SLC40A1, SLC4A1AP, SLC71A1, SLC7A6OS, SLC9A3-OT1, SLC9B1, SLC9B2, SLC9D1, SLFNL1, SLX4IP, SMARCAD1, SMARCC1, SMARCD1, SMARCD2,
SMARCE1, SMC1A, SMG7-AS1, SMG9, SMIM15, SMU1, SNF8, SNHG6, SNORA10, SNORA13, SNORA26, SNORA27, SNORA3A, SNORA4, SNORA40, SNORA52, SNORA55, SNORA6, SNORA61, SNORA62, SNORA63, SNORA68, SNORA69, SNORA70, SNORA71C,
SNORA75, SNORA84, SNORA9, SNORD105B, SNORD110, SNORD30, SNORD31, SNORD34, SNORD35A, SNORD35B, SNORD38B, SNORD42B, SNORD4A, SNORD54, SNORD56, SNORD57, SNORD58B, SNORD69, SNORD72, SNORD83A, SNORD96A, SNRNP40, SNRPA, SNRPA1, SNRPD1,
SNRPD2, SNRPE, SNX14, SNX16, SNX19, SOCS4, SP3, SPAG7, SPATA2, SPATC1L, SPC24, SPC25, SPCS2, SPDYC, SPEF1, SPG11, SPG21, SPINDOC, SPMIP6, SPMIP8, SPNS1, SPOP, SPOUT1, SPRED2, SPRTN,
SRA1, SREK1, SREK1IP1, SRFBP1, SRP19, SRP54, SRSF10, SRSF6, SS18, SSBP1, SSU72, ST13, ST20-MTHFS, ST6GAL1, ST6GALNAC1, ST7-OT4, ST8SIA6, STAG3L4, STAMBP, STARD4, STARD9, STAT6, STIM2, STK26, STMP1,
STN1, STOML2, STRADA, STRAP, STX11, STX16, STX16-NPEPL1, STX7, SUGCT, SUGP2, SUGT1, SUMF1, SUMF2, SUOX, SUPT3H, SUPT5H, SUPT6H, SUPV3L1, SWI5, SWT1, SYCE2, SYF2, SYNRG, SYS1, SYS1-DBNDD2,
TADA2A, TAF12, TAF15, TAF1B, TAF1D, TAF3, TAF9, TAFAZZIN, TAMM41, TARDBP, TARS1, TARS2, TASOR, TATDN1, TATDN3, TBC1D23, TBC1D7, TBCC, TCAIM, TCEAL7, TCEAL9, TCEANC2, TCF12, TDRD3, TEN1,
TEN1-CDK3, TERC, TEX261, TEX30, TFAM, TFB1M, TFB2M, TFCP2, TGFB3, THAP1, THAP2, THAP3, THAP5, THAP6, THAP8, THAP9, THOC1, THSD1P1, THUMPD2, TIA1, TIGD7, TIMM10, TIMM13, TIMM17B, TIMM8B,
TINF2, TIPARP-AS1, TIPIN, TIPRL, TLNRD1, TM4SF19, TM4SF19-DYNLT2B, TM9SF1, TMCC2, TMED10, TMED5, TMEM106B, TMEM120B, TMEM126A, TMEM131, TMEM138, TMEM140, TMEM164, TMEM167B, TMEM175, TMEM179B, TMEM18, TMEM183A, TMEM183BP, TMEM184C,
TMEM186, TMEM209, TMEM222, TMEM223, TMEM230, TMEM267, TMEM268, TMEM39A, TMEM50B, TMEM53, TMEM60, TMEM64, TMEM87B, TMLHE, TMTC3, TNFAIP8, TNFRSF10B, TNS2, TOB2, TOE1, TOGARAM1, TOMM20, TOMM6, TOMM7, TOP2A,
TPD52L1, TPGS1, TPRKB, TPTEP1, TRAFD1, TRAM1, TRAPPC10, TRAPPC13, TRAPPC4, TRAPPC6B, TRIM25, TRIM33, TRIM41, TRIM52, TRIM58, TRIM59, TRIM68, TRIP12, TRMO, TRMT10A, TRMT11, TRMT112, TRMT1L, TRMT61B, TRNT1,
TRPC4AP, TRUB2, TSFM, TSG101, TSLIG3A, TSNAX, TSNAX-DISC1, TSPAN12, TSPAN33, TTC1, TTC17, TTC21A, TTC23L, TTC27, TTC31, TTC32, TTC4, TTC5, TTI1, TTLL13, TUBE1, TUBG1, TUBGCP3, TUBGCP5, TUG1,
TULP3, TWF1, TWSG1, TXN, TXN2, TXNDC17, TYW2, U2SURP, UAP1, UBAC2-AS1, UBB, UBE2C, UBE2D2, UBE2G2, UBE2V1, UBE2W, UBE2Z, UBE3B, UBE4A, UBIAD1, UBLCP1, UBOX5, UBQLN2, UBR1, UBXN10,
UBXN8, UFD1, UFSP1, ULBP1, ULK4, UMPS, UNC45A, UNC50, UNC5B, UNC79, UPF1, UQCC3, UQCC6, UQCRC2, URB1, URB1-DT, UROD, USB1, USE1, USP1, USP10, USP15, USP16, USP46, USP48,
USP6NL, USP9X, UTP11, UTP23, UTP3, UXT, VAC14, VAMP4, VANGL1, VCL, VCPIP1, VCPKMT, VEGFB, VEZF1, VMA21, VMA22, VPS11, VPS13D, VPS26A, VPS26C, VPS28, VPS33A, VPS33B, VPS35L, VPS4B,
VPS51, VPS54, VRK2, VTA1, VTI1B, VTN, VTRNA1-1, VTRNA1-3, VWA8, WARS2, WASHC4, WDFY2, WDHD1, WDPCP, WDR19, WDR33, WDR36, WDR4, WDR45, WDR48, WDR53, WDR62, WDR70, WDR74, WDR83OS,
WDR87, WDR91, WFDC3, WHAMM, WHRN, WNK1, WSB1, XPNPEP3, XRCC6, XRN1, XRN2, XRRA1, XTBD1, XYLB, YAE1, YARS1, YIPF1, YIPF6, YLPM1, YY1AP1, ZBED5, ZBTB1, ZBTB11, ZBTB21, ZBTB26,
ZBTB35, ZBTB45, ZBTB6, ZC3H10, ZC3H6, ZC4H2, ZCCHC17, ZCCHC7, ZCCHC8, ZDHHC24, ZDHHC9, ZFAT, ZFC3H1, ZFP36, ZFP69B, ZFYVE19, ZKSCAN1, ZKSCAN4, ZKSCAN8, ZMIZ1, ZMPSTE24, ZNF100, ZNF121, ZNF140, ZNF148,
ZNF169, ZNF180, ZNF184, ZNF2, ZNF205, ZNF212, ZNF213, ZNF221, ZNF23, ZNF251, ZNF254, ZNF260, ZNF274, ZNF292, ZNF324, ZNF324B, ZNF326, ZNF35, ZNF367, ZNF391, ZNF397, ZNF398, ZNF41, ZNF410, ZNF425,
ZNF426, ZNF428, ZNF432, ZNF436, ZNF436-AS1, ZNF440, ZNF451, ZNF460, ZNF484, ZNF510, ZNF546, ZNF561, ZNF564, ZNF577, ZNF581, ZNF587, ZNF621, ZNF646, ZNF653, ZNF655, ZNF668, ZNF670, ZNF670-ZNF695, ZNF672, ZNF678,
ZNF688, ZNF692, ZNF707, ZNF74, ZNF75A, ZNF768, ZNF771, ZNF777, ZNF785, ZNF786, ZNF805, ZNF815P, ZNF830, ZNF837, ZNF846, ZNF93, ZNHIT1, ZRANB2, ZRSR2, ZSCAN22, ZSCAN25, ZSCAN26, ZSWIM3, ZZZ3
